Leukemia
Homo sapiens, Human Phenotype Ontology gene annotations

A cancer of the blood and bone marrow characterized by an abnormal proliferation of leukocytes.

Identifier: HP:0001909
Synonyms: Leukaemia
Parent terms: is a Abnormal leukocyte morphology; is a Hematological neoplasm
Child terms with annotated genes: Acute leukemia (116); Myeloproliferative disorder (15); Chronic leukemia (22); Myeloid leukemia (31)

Genes with this phenotype in their diseases (49):
- FANCA (FA complementation group A): Fanconi anemia complementation group A (OMIM:227650)
- CDKN2A (cyclin dependent kinase inhibitor 2A): Li-Fraumeni syndrome (ORPHA:524, occasional)
- CLPB (ClpB family mitochondrial disaggregase): Autosomal dominant severe congenital neutropenia (ORPHA:486, occasional)
- FANCG (FA complementation group G): Fanconi anemia complementation group G (OMIM:614082)
- RUNX1 (RUNX family transcription factor 1): Aggressive systemic mastocytosis (ORPHA:98850, occasional)
- RPL17 (ribosomal protein L17): Diamond-Blackfan anemia 22 (OMIM:621262, 1/1)
- NUTM1 (NUT midline carcinoma family member 1): NUT midline carcinoma (ORPHA:443167, frequent)
- CBL (Cbl proto-oncogene): Aggressive systemic mastocytosis (ORPHA:98850, occasional)
- TET2 (tet methylcytosine dioxygenase 2): Aggressive systemic mastocytosis (ORPHA:98850, occasional)
- SRSF2 (serine and arginine rich splicing factor 2): Aggressive systemic mastocytosis (ORPHA:98850, occasional)
- RECQL4 (RecQ like helicase 4): Rothmund-Thomson syndrome type 2 (ORPHA:221016, very rare)
- SBDS (SBDS ribosome maturation factor): Shwachman-Diamond syndrome (ORPHA:811, occasional)
- SRP19 (signal recognition particle 19): Autosomal dominant severe congenital neutropenia (ORPHA:486, occasional)
- NF1 (neurofibromin 1): 17q11 microdeletion syndrome (ORPHA:97685, very rare)
- EFL1 (elongation factor like GTPase 1): Shwachman-Diamond syndrome (ORPHA:811, occasional)
- MYD88 (MYD88 innate immune signal transduction adaptor): Waldenström macroglobulinemia (ORPHA:33226, very frequent); lymphoplasmacytic lymphoma (OMIM:153600, occasional)
- NOP10 (NOP10 ribonucleoprotein): pulmonary fibrosis and/or bone marrow failure syndrome, telomere-related, 9 (OMIM:620400, 2/7)
- SCN11A (sodium voltage-gated channel alpha subunit 11): Primary erythromelalgia (ORPHA:90026, occasional)
- SCN9A (sodium voltage-gated channel alpha subunit 9): Primary erythromelalgia (ORPHA:90026, occasional)
- NRAS (NRAS proto-oncogene, GTPase): autoimmune lymphoproliferative syndrome type 4 (OMIM:614470)
- BUB1B (BUB1 mitotic checkpoint serine/threonine kinase B): mosaic variegated aneuploidy syndrome 1 (OMIM:257300)
- H4C9 (H4 clustered histone 9): Tessadori-Van Haaften neurodevelopmental syndrome 4 (OMIM:619951, 1/3)
- KIF11 (kinesin family member 11): Microcephaly-chorioretinopathy-lymphedema syndrome (ORPHA:2526, occasional)
- GATA2 (GATA binding protein 2): deafness-lymphedema-leukemia syndrome (OMIM:614038)
- MLH1 (mutL homolog 1): mismatch repair cancer syndrome 1 (OMIM:276300, 1/18)
- TCIRG1 (T cell immune regulator 1, ATPase H+ transporting V0 subunit a3): Autosomal dominant severe congenital neutropenia (ORPHA:486, occasional)
- EP300 (EP300 lysine acetyltransferase): Rubinstein-Taybi syndrome due to CREBBP mutations (OMIM:180849)
- FANCD2 (FA complementation group D2): Fanconi anemia complementation group D2 (OMIM:227646)
- RB1 (RB transcriptional corepressor 1): hereditary retinoblastoma (OMIM:180200)
- DNAJC21 (DnaJ heat shock protein family (Hsp40) member C21): Shwachman-Diamond syndrome (ORPHA:811, occasional)
- SCN10A (sodium voltage-gated channel alpha subunit 10): Primary erythromelalgia (ORPHA:90026, occasional)
- ASXL1 (ASXL transcriptional regulator 1): Aggressive systemic mastocytosis (ORPHA:98850, occasional)
- CHEK2 (checkpoint kinase 2): Li-Fraumeni syndrome (ORPHA:524, occasional)
- SOX17 (SRY-box transcription factor 17): primary pulmonary hypertension 7 (OMIM:621248, 1/1)
- FANCE (FA complementation group E): Fanconi anemia complementation group E (OMIM:600901)
- MDM2 (MDM2 proto-oncogene): Li-Fraumeni syndrome (ORPHA:524, occasional)
- ERBB3 (erb-b2 receptor tyrosine kinase 3): Familial Erythroleukemia (OMIM:133180)
- ELANE (elastase, neutrophil expressed): Autosomal dominant severe congenital neutropenia (ORPHA:486, occasional)
- GFI1 (growth factor independent 1 transcriptional repressor): Autosomal dominant severe congenital neutropenia (ORPHA:486, occasional)
- LZTR1 (leucine zipper like post translational regulator 1): Noonan syndrome 2 (OMIM:605275, 2/20)
- ATM (ATM serine/threonine kinase): ataxia telangiectasia (OMIM:208900)
- BLM (BLM RecQ like helicase): Bloom syndrome (OMIM:210900)
- ANAPC1 (anaphase promoting complex subunit 1): Rothmund-Thomson syndrome type 1 (ORPHA:221008, very rare)
- KLF1 (KLF transcription factor 1): congenital dyserythropoietic anemia type IVb (OMIM:620969, 1/1)
- TERC (telomerase RNA component): Pulmonary Fibrosis and/or Bone Marrow Failure Syndrome, Telomere-Related, 2 (OMIM:614743)
- CREBBP (CREB binding lysine acetyltransferase): Rubinstein-Taybi syndrome due to CREBBP mutations (OMIM:180849)
- TP53 (tumor protein p53): Li-Fraumeni syndrome (ORPHA:524, occasional)
- PIK3CA (phosphatidylinositol-4,5-bisphosphate 3-kinase catalytic subunit alpha): megalencephaly-capillary malformation-polymicrogyria syndrome (OMIM:602501)
- BRD4 (bromodomain containing 4): NUT midline carcinoma (ORPHA:443167, frequent)

Genes in whose patients this phenotype was looked for and not seen (5):
- BRAF : cardiofaciocutaneous syndrome 1 (OMIM:115150, 0/2)
- FANCC (FA complementation group C): Fanconi anemia complementation group C (OMIM:227645, 0/2)
- KRAS : cardiofaciocutaneous syndrome 1 (OMIM:115150, 0/2)
- MAP2K1 : cardiofaciocutaneous syndrome 1 (OMIM:115150, 0/2)
- MAP2K2 (mitogen-activated protein kinase kinase 2): cardiofaciocutaneous syndrome 1 (OMIM:115150, 0/2)

Further genes annotated to more specific terms (122):
- RPS28 (ribosomal protein S28)
- TCF3 (transcription factor 3)
- DKC1 (dyskerin pseudouridine synthase 1)
- GLI1 (GLI family zinc finger 1)
- SH2B3 (SH2B adaptor protein 3)
- FLT3 (fms related receptor tyrosine kinase 3)
- STS (steroid sulfatase)
- KIT (KIT proto-oncogene, receptor tyrosine kinase)
- CEP57 (centrosomal protein 57)
- SMPD1 (sphingomyelin phosphodiesterase 1)
- RNASEH2C (ribonuclease H2 subunit C)
- RPS10 (ribosomal protein S10)
- RPL11 (ribosomal protein L11)
- PRKACA (protein kinase cAMP-activated catalytic subunit alpha)
- SOS2 (SOS Ras/Rho guanine nucleotide exchange factor 2)
- TAL2 (TAL bHLH transcription factor 2)
- RPL35 (ribosomal protein L35)
- TSR2 (TSR2 ribosome maturation factor)
- MEFV (MEFV innate immunity regulator, pyrin)
- IKZF1 (IKAROS family zinc finger 1)
- MRAS (muscle RAS oncogene homolog)
- RPL18 (ribosomal protein L18)
- LIG4 (DNA ligase 4)
- MBD4 (methyl-CpG binding domain 4, DNA glycosylase)
- RPL27 (ribosomal protein L27)
- RPS26 (ribosomal protein S26)
- CEBPA (CCAAT enhancer binding protein alpha)
- CALR (calreticulin)
- LPP (LIM domain containing preferred translocation partner in lipoma)
- RPS20 (ribosomal protein S20)
- CHIC2 (cysteine rich hydrophobic domain 2)
- TERT (telomerase reverse transcriptase)
- RPL5 (ribosomal protein L5)
- ADH5 (alcohol dehydrogenase 5 (class III), chi polypeptide)
- RPS27 (ribosomal protein S27)
- ADAR (adenosine deaminase RNA specific)
- TREM2 (triggering receptor expressed on myeloid cells 2)
- BUB3 (BUB3 mitotic checkpoint protein)
- SAMD9 (sterile alpha motif domain containing 9)
- BCR (BCR activator of RhoGEF and GTPase)
- DYNC2LI1 (dynein cytoplasmic 2 light intermediate chain 1)
- RPS7 (ribosomal protein S7)
- BAX (BCL2 associated X, apoptosis regulator)
- MLLT10 (MLLT10 histone lysine methyltransferase DOT1L cofactor)
- RPS14 (ribosomal protein S14)
- SF3B1 (splicing factor 3b subunit 1)
- ALAD (aminolevulinate dehydratase)
- IFIH1 (interferon induced with helicase C domain 1)
- BRCA2 (BRCA2 DNA repair associated)
- RIT1 (Ras like without CAAX 1)
- JAK2 (Janus kinase 2)
- GATA1 (GATA binding protein 1)
- RAF1 (Raf-1 proto-oncogene, serine/threonine kinase)
- PALB2 (partner and localizer of BRCA2)
- SAMHD1 (SAM and HD domain containing deoxynucleoside triphosphate triphosphohydrolase 1)
- RNASEH2B (ribonuclease H2 subunit B)
- RPL9 (ribosomal protein L9)
- RNU7-1 (RNA, U7 small nuclear 1)
- PRKACB (protein kinase cAMP-activated catalytic subunit beta)
- SETBP1 (SET binding protein 1)
- RPS15A (ribosomal protein S15a)
- RARA (retinoic acid receptor alpha)
- PDGFRA (platelet derived growth factor receptor alpha)
- PICALM (phosphatidylinositol binding clathrin assembly protein)
- RRAS2 (RAS related 2)
- TREX1 (three prime repair exonuclease 1)
- NBN (nibrin)
- SH3GL1 (SH3 domain containing GRB2 like 1, endophilin A2)
- PIK3R1 (phosphoinositide-3-kinase regulatory subunit 1)
- TRIP13 (thyroid hormone receptor interactor 13)
- SPRED1 (sprouty related EVH1 domain containing 1)
- MAP2K1 (mitogen-activated protein kinase kinase 1)
- MPL (MPL proto-oncogene, thrombopoietin receptor)
- RPL8 (ribosomal protein L8)
- RNASEH2A (ribonuclease H2 subunit A)
- RPL35A (ribosomal protein L35a)
- NSD1 (nuclear receptor binding SET domain protein 1)
- BRAF (B-Raf proto-oncogene, serine/threonine kinase)
- DNMT3A (DNA methyltransferase 3 alpha)
- RPL26 (ribosomal protein L26)
- APC2 (APC regulator of Wnt signaling pathway 2)
- RPL31 (ribosomal protein L31)
- RPS17 (ribosomal protein S17)
- RRAS (RAS related)
- EVC (EvC ciliary complex subunit 1)
- HAX1 (HCLS1 associated protein X-1)
- HEATR3 (HEAT repeat containing 3)
- SAMD9L (sterile alpha motif domain containing 9 like)
- ABL1 (ABL proto-oncogene 1, non-receptor tyrosine kinase)
- TAL1 (TAL bHLH transcription factor 1, erythroid differentiation factor)
- SOS1 (SOS Ras/Rac guanine nucleotide exchange factor 1)
- ETV6 (ETS variant transcription factor 6)
- RASA2 (RAS p21 protein activator 2)
- F13B (coagulation factor XIII B chain)
- ADA2 (adenosine deaminase 2)
- RPS24 (ribosomal protein S24)
- MSH2 (mutS homolog 2)
- NPM1 (nucleophosmin 1)
- RPL15 (ribosomal protein L15)
- KRAS (KRas proto-oncogene, GTPase)
- LSM11 (LSM11, U7 small nuclear RNA associated)
- IDH1 (isocitrate dehydrogenase (NADP(+)) 1)
- DDX41 (DEAD-box helicase 41)
- F13A1 (coagulation factor XIII A chain)
- THPO (thrombopoietin)
- ATRX (ATRX chromatin remodeler)
- TYROBP (transmembrane immune signaling adaptor TYROBP)
- NUP214 (nucleoporin 214)
- BUB1 (BUB1 mitotic checkpoint serine/threonine kinase)
- DUT (deoxyuridine triphosphatase)
- PTPN11 (protein tyrosine phosphatase non-receptor type 11)
- RPS19 (ribosomal protein S19)
- ARHGAP26 (Rho GTPase activating protein 26)
- SPRED2 (sprouty related EVH1 domain containing 2)
- RPS29 (ribosomal protein S29)
- EVC2 (EvC ciliary complex subunit 2)
- WAS (WASP actin nucleation promoting factor)
- SRP54 (signal recognition particle 54)
- PTPN6 (protein tyrosine phosphatase non-receptor type 6)
- PIGL (phosphatidylinositol glycan anchor biosynthesis class L)
- GNB1 (G protein subunit beta 1)
- UBE2T (ubiquitin conjugating enzyme E2 T)
